Organism: Homo sapiens
Source: Harmonizome dataset HMDB Metabolites of Enzymes
Set type: metabolite
Association: protein-metabolite associations by manual literature curation
Measurement: association by literature curation

Genes (34):
DGAT2 PNLIPRP2 PNPLA3 CETP DGAT1 PNLIPRP1 CPT1B LIPA PNPLA4 LPL CPT1A LIPC MTTP LIPG APOB CD36 P4HB APOE MOGAT2 APOC3 APOA5 PLB1 PNLIP SLC27A1 MGLL
CPT2 MOGAT1 CEL LIPE APOA1 CES1 APOA4 MOGAT3 LIPF

Gene list: TG(24:0/20:4(5Z,8Z,11Z,14Z)/22:6(4Z,7Z,10Z,13Z,16Z,19Z))
Link: http://www.hmdb.ca/metabolites/HMDB47483
